# Rcc1l

Organism: Mus musculus
Source: miEAA, miRTarBase mature

microRNAs (2):
- mmu-miR-1199-5p
- mmu-miR-1933-5p
